microRNA set: regulation of epithelial cell proliferation involved in prostate gland development (GO:0060768)
Species: Mus musculus
Database: miEAA, GO Annotations indirect mature

microRNAs (19):
mmu-miR-126a-5p, mmu-miR-139-5p, mmu-miR-146a-3p, mmu-miR-146a-5p, mmu-miR-146b-5p, mmu-miR-17-5p, mmu-miR-1912-3p, mmu-miR-210-3p, mmu-miR-344d-3p, mmu-miR-344e-3p, mmu-miR-34a-3p, mmu-miR-34a-5p, mmu-miR-34c-5p, mmu-miR-380-3p, mmu-miR-410-3p, mmu-miR-425-5p, mmu-miR-669a-3-3p, mmu-miR-669a-3p, mmu-miR-669o-3p
